Gene list: non-Hereditary Genetic Rearrangements in Neuroblastoma
Species: Homo sapiens
Database: Enrichr library Elsevier Pathway Collection
Set type: genes taking part in a curated pathway
Resource: http://www.transgene.ru/disease-pathways/

Genes (32):
- ID2 (inhibitor of DNA binding 2)
- MYCL (MYCL proto-oncogene, bHLH transcription factor)
- BMI1 (BMI1 proto-oncogene, polycomb ring finger)
- CADM1 (cell adhesion molecule 1)
- TWIST1 (twist family bHLH transcription factor 1)
- CDKN2A (cyclin dependent kinase inhibitor 2A)
- TP53 (tumor protein p53)
- MAX (MYC associated transcriptional regulator X)
- INHBA (inhibin subunit beta A)
- NME1 (NME/NM23 nucleoside diphosphate kinase 1)
- CHD5 (chromodomain helicase DNA binding protein 5)
- TERT (telomerase reverse transcriptase)
- KIF1B (kinesin family member 1B)
- PPM1D (protein phosphatase, Mg2+/Mn2+ dependent 1D)
- MYCN (MYCN proto-oncogene, bHLH transcription factor)
- E2F2 (E2F transcription factor 2)
- CASP8 (caspase 8)
- E2F3 (E2F transcription factor 3)
- ABCC1 (ATP binding cassette subfamily C member 1 (ABCC1 blood group))
- MDM2 (MDM2 proto-oncogene)
- ODC1 (ornithine decarboxylase 1)
- MYC (MYC proto-oncogene, bHLH transcription factor)
- HOXD10 (homeobox D10)
- MIR34A (microRNA 34a)
- E2F1 (E2F transcription factor 1)
- DDX1 (DEAD-box helicase 1)
- MCM7 (minichromosome maintenance complex component 7)
- RHOC (ras homolog family member C)
- ABCB1 (ATP binding cassette subfamily B member 1)
- MIR10B (microRNA 10b)
- PTMA (prothymosin alpha)
- PAX3 (paired box 3)
